Organism: Mus musculus
Source: MSigDB 2026.2.Mm, Mammalian Phenotype Ontology

Members (11):
Hif1an, Cox7a2l, Stim1, Mtm1, Selenon, Fst, Wfikkn2, Wfikkn1, H6pd, Lmna, Dmd

Gene list: MP_DECREASED_QUADRICEPS_WEIGHT
reduction in the weight of the group of four muscles (rectus femoris, vastus intermedius, vastus lateralis, and vastus medialis) which extend down the front of the thigh and are the major extensors of the knee joint
Exact source: MP:0010227
